Organism: Drosophila melanogaster
Source: Alliance of Genome Resources curated wild-type expression

Genes expressed here (5):
- Fie (Fire exit): (embryonic stage 14, in situ reporter) PMID:18077143; (embryonic stage 13, in situ reporter) PMID:18077143; 6 more
- mirr (mirror): (embryonic stage 16, in situ reporter) PMID:18077143; (embryonic stage 15, in situ reporter) PMID:18077143; 2 more
- nej (nejire): (embryonic stage 15, in situ reporter) PMID:21213301
- Ntan1 (N-terminal amidohydrolase 1): (embryonic stage 16, immunohistochemistry) PMID:30002129; (embryonic stage 16, in situ reporter) PMID:30002129
- zfh1 (Zn finger homeodomain 1): (embryonic stage 14, immunohistochemistry) PMID:19745814; (embryonic stage 16, immunohistochemistry) PMID:19745814; 1 more

Structure: embryonic peripheral glial cell 12
Embryonic peripheral glial cell associated with the transverse nerve (TN), anterior to the ISN and lateral to ePG8 (von Hilchen et al., 2008). It develops from a sensory organ precursor cell (Bodmer et al., 1989).
Identifier: FBbt:00110115
Synonyms: ePG12
Parent terms: is a embryonic peripheral glial cell
